Organism: Mus musculus
Source: Alliance of Genome Resources curated wild-type expression
Aspect: anatomical structure

Genes expressed here (1):
- Adamts10 (ADAM metallopeptidase with thrombospondin type 1 motif 10): (TS28, knock-in reporter) PMID:30201140

Structure: canal of Schlemm
Identifier: EMAPA:37456
Parent terms: is a aqueous drainage system
